Organism: Rattus norvegicus
Source: Gene Ontology annotations
Aspect: biological process
Evidence codes: IBA biological aspect of ancestor; IDA direct assay; IEA electronic annotation; ISO sequence orthology; ISS sequence or structural similarity

Genes annotated directly (17):
- Gsdma (gasdermin A): involved in, IBA; ISO
- Gsdmc (gasdermin C): involved in, IBA; ISO
- Casp6 (caspase 6): involved in, ISS; ISO
- Casp1 (caspase 1): acts upstream of or within, ISO | involved in, ISS; ISO
- Nlrc4 (NLR family, CARD domain containing 4): involved in, ISS; IEA; ISO
- Dpp9 (dipeptidyl peptidase 9): acts upstream of negative effect, ISO
- Zeb2 (zinc finger E-box binding homeobox 2): involved in, IDA PMID:34852714
- Map3k20 (mitogen-activated protein kinase kinase kinase 20): acts upstream of positive effect, ISS; ISO
- Naip5 (NLR family, apoptosis inhibitory protein 5): involved in, IBA
- Gzmb (granzyme B): involved in, ISS; ISO
- Nlrp6 (NLR family, pyrin domain containing 6): acts upstream of or within, ISO | involved in, ISO
- Naip6 (NLR family, apoptosis inhibitory protein 6): involved in, IBA; ISO
- Casp8 (caspase 8): involved in, ISS; ISO
- Casp12 (caspase 12): involved in, IBA
- Trem2 (triggering receptor expressed on myeloid cells 2): acts upstream of or within negative effect, ISO
- Casp4 (caspase 4): acts upstream of or within, ISO | involved in, ISO
- Gsdmdl1 (gasdermin D like 1): involved in, IBA

Genes annotated directly: involved in, IEA; ISO (6):
Aim2, Apip, Casp3, Gsdme, Gzma, Trim21

Genes annotated directly: involved in, ISO (6):
Dhx9, Gsdmd, Ifi27, LOC102553861, Nlrp1a, Nlrp9

Further genes annotated to more specific terms (1):
- Ninj1 (ninjurin 1)

GO term: pyroptotic inflammatory response
A gasdermin-dependent inflammatory response that is associated with the generation of pyrogenic mediators such as IL-1beta and IL-18. Gasdermins are activated by caspase-1 or caspase-4/11, or by certain granzymes. In some, but not all cells, it can lead to pyroptotic programmed cell death.
Identifier: GO:0070269
Parent terms: is a inflammatory response
Child terms with annotated genes: pyroptotic cell death (5)
